Organism: Bos taurus
Source: Gene Ontology annotations
Aspect: biological process
Evidence codes: IDA direct assay

Genes annotated directly (1):
- SLC18A2 (solute carrier family 18 member A2): involved in, IDA (occurs in chromaffin granule) PMID:1279122

Further genes annotated to more specific terms (4):
DLG4 A0AAA9TJD5 NEK7 DLG2

GO term: response to potassium ion
Any process that results in a change in state or activity of a cell or an organism (in terms of movement, secretion, enzyme production, gene expression, etc.) as a result of a potassium ion stimulus.
Identifier: GO:0035864
Synonyms: response to K+ ion; response to potassium
Parent terms: is a response to metal ion
Child terms with annotated genes: cellular response to potassium ion (4)
